Structure: adult fruitless pMP-b (female) neuron
Species: Drosophila melanogaster
Database: Alliance of Genome Resources curated wild-type expression
Description: Adult female fruitless neuron that develops from neuroblast DM2 (Ren et al., 2016) and has its cell body in the posterior medial protocerebrum (Cachero et al., 2010).
Identifier: FBbt:00110501
Synonyms: adult female fruitless pMP5 neuron; female DN1 neuron; female pMP-b neuron
Parent terms: is a adult fruitless pMP-b neuron; part of female organism

Genes expressed here (1):
- fru (fruitless): (adult stage, in situ reporter) PMID:27618265; (adult stage, in situ reporter) PMID:20832311; 1 more
